Disease: Precursor Cell Lymphoblastic Leukemia Lymphoma
Species: Homo sapiens
Database: DisGeNET, all sources
UMLS: C1961102
Class: Neoplastic Process

Score 0.3 or more (61):
- FLT3 (fms related receptor tyrosine kinase 3)
- PAX5 (paired box 5)
- IKZF1 (IKAROS family zinc finger 1)
- NBN (nibrin)
- ABL1 (ABL proto-oncogene 1, non-receptor tyrosine kinase)
- CRLF2 (cytokine receptor like factor 2)
- SH2B3 (SH2B adaptor protein 3)
- BCR (BCR activator of RhoGEF and GTPase)
- ARID5B (AT-rich interaction domain 5B)
- TAL1 (TAL bHLH transcription factor 1, erythroid differentiation factor)
- NUP214 (nucleoporin 214)
- LIG4 (DNA ligase 4)
- RUNX1 (RUNX family transcription factor 1)
- CDKN2A (cyclin dependent kinase inhibitor 2A)
- ERG (ETS transcription factor ERG)
- ETV6 (ETS variant transcription factor 6)
- GNB1 (G protein subunit beta 1)
- HLF (HLF transcription factor, PAR bZIP family member)
- JAK2 (Janus kinase 2)
- KMT2A (lysine methyltransferase 2A)
- MTHFR (methylenetetrahydrofolate reductase)
- ABCB1 (ATP binding cassette subfamily B member 1)
- TAL2 (TAL bHLH transcription factor 2)
- TCF3 (transcription factor 3)
- TP53 (tumor protein p53)
- CEBPE (CCAAT enhancer binding protein epsilon)
- CREBBP (CREB binding lysine acetyltransferase)
- NQO1 (NAD(P)H quinone dehydrogenase 1)
- SLC19A1 (solute carrier family 19 member 1)
- JAK1 (Janus kinase 1)
- DUX4 (double homeobox 4)
- EP300 (EP300 lysine acetyltransferase)
- IDH1 (isocitrate dehydrogenase (NADP(+)) 1)
- JAK3 (Janus kinase 3)
- NT5C2 (5'-nucleotidase, cytosolic II)
- PAG1 (phosphoprotein membrane anchor with glycosphingolipid microdomains 1)
- CASP8 (caspase 8)
- IL7R (interleukin 7 receptor)
- RB1 (RB transcriptional corepressor 1)
- P2RY8 (P2Y receptor family member 8)
- ARNT (aryl hydrocarbon receptor nuclear translocator)
- CDK6 (cyclin dependent kinase 6)
- CYP1B1 (cytochrome P450 family 1 subfamily B member 1)
- CYP2E1 (cytochrome P450 family 2 subfamily E member 1)
- EPHX1 (epoxide hydrolase 1)
- NOTCH2 (notch receptor 2)
- VPREB1 (V-set pre-B cell surrogate light chain 1)
- NSD2 (nuclear receptor binding SET domain protein 2)
- XRCC1 (X-ray repair cross complementing 1)
- IKZF2 (IKAROS family zinc finger 2)
- NAT2 (N-acetyltransferase 2)
- BLM (BLM RecQ like helicase)
- CYP1A2 (cytochrome P450 family 1 subfamily A member 2)
- CYP2C8 (cytochrome P450 family 2 subfamily C member 8)
- FPGS (folylpolyglutamate synthase)
- HCK (HCK proto-oncogene, Src family tyrosine kinase)
- HOXD4 (homeobox D4)
- MTRR (5-methyltetrahydrofolate-homocysteine methyltransferase reductase)
- IKZF3 (IKAROS family zinc finger 3)
- SETD2 (SET domain containing 2, histone lysine methyltransferase)
- PRDM14 (PR/SET domain 14)

Score 0.1 to 0.3 (78):
CDKN2B, TPMT, GATA3, PIP4K2A, BUB1, ELANE, GFI1, NFATC2, PNPLA3, ARR3, BCL2, BUB1B, CAST, CASR, CD6, CD19, MS4A1, CD22, CD34, CDC20, COL11A1, CPA2, CXADR, DDC, EVPL,
GRB10, NR3C1, IGH, MPO, MYC, CNOT3, NOTCH1, PBX1, PRKAR1A, PTPRJ, PYGL, SP4, SPG7, SRP54, TRBV20OR9-2, ZNF230, TP63, BUB3, TRIP13, DEPDC5, GREB1, CEP57, HS3ST4, NR1I3, TRIM13,
TCIRG1, PDLIM5, TBC1D9, PHGDH, SLCO3A1, KRT20, NSUN2, NUDT15, GPATCH2L, GSDMB, RXFP1, FIGNL1, ASRGL1, FAM194C, ZDHHC18, CCDC26, NDUFAF6, ADAMTS18, CDHR3, ST8SIA6, ASPG, NHLRC1, MAP1LC3B2, CXADRP1, CDKN2B-AS1,
LINC01811, LINC01411, LINC02334

Score below 0.1, mostly text-mined (740):
DHFR, MTTP, NRAS, FGFR1, ITPA, AFF1, MME, CXCR4, HPGDS, ALL1, GSTP1, PTPN11, BCL6, OPN1SW, CD44, TLX1, IL2, IL3, TLX3, TMEM132D, AKT1, ANPEP, FAS, CD38, CSF3,
CYP1A1, ATN1, GSTM1, MDM2, PIK3CA, PIK3CB, PIK3CD, PIK3CG, PSMB6, PTEN, TYMS, WT1, YY1, MLLT10, CNTNAP1, DLL1, ZNF384, ADA, ATM, BAX, CDKN1A, CSF2, EIF4E, FANCB, FHIT,
GLS, GSTT1, HTC2, IFNG, IL3RA, IL7, KIT, KRAS, MEF2D, ABCC1, MSH2, NCAM1, ROR1, PDGFRA, RFC1, STAT5A, STAT5B, TNF, TP73, ZAP70, PICALM, NRP1, SMUG1, BLNK, LEF1,
RTEL1, AICDA, ARHGAP24, MIR155, MIR196B, ASNS, CCND1, BRAF, CD27, CD86, CD40, CDK2, CCR7, CCN2, EPOR, ERCC2, EWSR1, FOXO3, FUS, HFE, IL1B, IL2RA, IL6, CXCL8, IL10,
IL15, LMO1, LMO2, MLLT1, MLLT3, MTAP, NPM1, RAG1, OPN1LW, S100A4, SAI1, CXCL12, TERT, VEGFA, CDR3, IL18R1, GGH, ABCG2, BCL2L11, EBI3, UGT1A1, FBXW7, PCBP4, DERL1, WLS,
COL18A1, MSI2, SLCO6A1, GSTK1, BCRP2, LINC02605, H3P10, ALB, BTG1, BTK, CALM1, CALM2, CALM3, CASP3, CASP10, RUNX1T1, TNFRSF8, CD33, CEBPA, CHEK1, DPYD, EBF1, ENO2, EPHA3, EPO,
MECOM, FLT1, FUT4, GATA1, GEM, HLA-B, HLA-DPB1, HLA-DRB1, HOXA@, HOXB7, HSPB1, ID4, IDH2, IFNA1, IFNA13, IGFBP7, IL4, IL18, KIR3DL1, AFF3, LCK, LEP, LEPR, LRP1, MDK,
MDM4, CD99, MSH3, MYB, NT5E, PRKN, PML, POMC, PRKAA1, PRKAA2, PRKAB1, MAPK1, MAPK3, PTPRC, PVT1, RARA, SCT, CCL2, SOX4, SPP1, TAC1, MAP3K7, TCF7, TRG, TRGC1,
TFRC, TG, TGFB1, TNFRSF1A, WEE1, TNFSF10, FADD, SNAP91, MRPL28, SUB1, PPP1R13B, SIRT1, AUTS2, DAZAP1, FOXP1, NXT1, CD274, UHRF1, NLRP2, DHX32, ANKS1B, ACKR3, RALGAPB, MARCKSL1, TBL1XR1,
BAALC, TCF7L1, RCSD1, A2ML1, LINC01194, MIR142, MIR17, MIR181A2, TARP, BCRP3, H3P9, ACTG1, ACTN4, ADRA1A, ADRA2B, ADRB2, ALK, APAF1, BIRC2, AREG, ASIP, ASPA, SERPINC1, ATR, BCL9,
BCRP4, CEACAM1, BHMT, CXCR5, BMI1, BMP6, ZFP36L1, ZFP36L2, BRS3, C3, CALCA, CAMP, CASP2, CBFA2T3, CBFB, CBLB, CCNA2, CD1D, CD7, CD8A, CD14, CD28, CD80, TNFSF8, CD36,
CD47, CD58, CD70, CD79A, CDH11, CDH13, CDKN1B, CDKN1C, CDKN2C, CD52, CDX2, CEACAM5, CES1, CFL1, CEACAM3, CEACAM7, CCR5, ABCC2, COX8A, CREB1, CRHR1, CRKL, CRYZ, CSF1, CSF1R,
CSF3R, CSPG4, NKX2-5, CTSG, CYBB, CYP2D6, CYP3A4, CYP3A5, DCK, GADD45A, DEFB1, DNM2, DNMT1, DNTT, DPP4, EDNRA, EFNA5, EGF, EGFR, EIF5A, CTTN, ENG, EPHA1, EPHB2, ERBB2,
ERCC1, ETFA, EZH2, F2, F2R, F3, F10, F13A1, PTK2B, FAP, FAT1, FCGR2B, FOXO1, FLI1, FLT3LG, FLT4, FOLH1, FOS, GAPDH, GAS6, KAT2A, GFER, GLI3, GML, GNG11,
CXCR3, GPR42, GSK3B, GSTM2, MSH6, GYPC, GZMA, GZMB, H2AZ1, HDAC1, HDC, HLA-DQA1, HLA-DQB1, HLA-DRB4, HLX, HMMR, HMOX1, SLC29A2, HOXA9, HOXA11, HOXB@, HOXB1, HOXB2, HOXB3, HOXB4,
HOXB5, HOXB6, HOXB8, HOXB9, HPRT1, AGFG1, PRMT1, HSPA4, HSPB2, HSP90AA1, IDUA, IFNB1, IGF1, IGF1R, IGF2, IGFBP2, IGFBP3, IGFBP4, CCN1, RBPJ, IL1RN, IL6ST, IL11, IL16, ING2,
CXCL10, INPP5D, IRF3, IRF4, ISG20, ITPR1, KCNH2, KDR, KIR2DL1, KRT7, LAMP1, RPSA, STMN1, LCN2, LGALS1, LGALS3, LMNA, LPL, LYL1, SMAD7, MBL2, MBP, MCL1, MCM2, MEF2C,
MET, MLLT6, FOXO4, MMP1, MMP2, MMP9, MOS, MPL, MPP1, MRE11, MUC1, CEACAM6, NEDD8, NEDD9, NFIL3, NFKB1, NFKB2, NKX3-1, GNE, NOTCH3, PNP, YBX1, DDR2, OPRK1, SIX6,
P4HB, SERPINE1, PCNA, PDE1A, PDGFB, PDGFRB, PLK1, PMAIP1, PNN, SEPTIN4, PPARA, PRF1, PRKACA, MAP2K7, PRSS1, PSG2, PSMD12, PTK7, PTPN6, PTPRA, PVR, RIT1, RPS27, S100A6, S100A8,
CCL22, SELPLG, SFTPD, SHH, SIAH2, PMEL, STIL, SLA, SLCO1A2, SMARCA1, FSCN1, SOD2, SOX11, SP1, SSTR4, STAT3, STC1, AURKA, ABCC8, SYK, TCF7L2, ZEB1, TRD, TERC, THPO,
TMSB4X, TOP2A, NR2C2, TTK, TNFRSF4, UBE2I, UCHL1, UCN, VAV1, VCP, VEGFC, VIS1, TRPV1, WNT5A, XPO1, ZBTB16, MOGS, HRX, MAFK, KAT6A, KMT2D, HMGA2, TCL1A, SLC7A5, TAF15,
H4C9, H4C1, H4C4, H4C6, H4C12, H4C11, H4C3, H4C8, H4C2, H4C5, H4C13, H4C14, NR0B2, PIK3R3, EIF3A, BECN1, TNFSF13, CFLAR, PROM1, PER3, HSPB3, NOL3, LPAR2, PDLIM7, ZNHIT3,
SLIT2, NRXN1, ATG5, PIGL, EEF1E1, BAG4, CLOCK, NFE2L3, TCL1B, KMT2B, ZEB2, MVP, CASP8AP2, HDAC6, TOM1, LRPPRC, ZNF197, TRIB1, ABCC4, NET1, RAPGEF3, PRMT5, MERTK, CIB1, ANP32B,
PRDX4, CXCL13, COLEC10, IGF2BP1, CXCR6, EBP, NUDC, PLK4, CCR9, NMU, RAB40B, SLC27A4, IL24, PTP4A3, WDHD1, RASSF1, POLG2, CASC3, CARD8, SACM1L, KLRK1, MAPRE1, CIC, SEPTIN6, CYFIP1,
MLC1, COBL, ATP11A, ARHGEF12, SPIDR, PRAME, SSBP2, LY96, TFIP11, ZNF521, STAP1, STEAP1, B3GAT1, DKK2, AFF4, IL17C, IGHV1-12, TRDJ1, TRDD3, TRDC, TRIB2, A1CF, RMDN1, WT1-AS, ATRAID,
WNT16, DDX41, ISYNA1, SCLY, TRIM33, WWOX, BCL11A, IL17D, H2BC12L, DLL4, GIPC2, WBP1L, BCOR, TTC12, LAMTOR1, RMDN3, ELP2, QRSL1, IMPACT, MEG3, SYBU, CEP72, SEPTIN11, MYDGF, PCDHA@,
METTL3, FMN2, SPHK2, SMYD2, PRDM9, SLC12A9, SALL4, ZMIZ1, SCYL1, PCDH10, METTL14, BACH2, PLEKHG2, BCL11B, BIRC7, ZMAT4, TSGA10, FIP1L1, CDT1, DOCK8, CHST9, AIF1L, ROPN1L, MAML2, HAVCR2,
AIFM2, ABCC11, WNT3A, DNER, FCRL1, TWIST2, H4C16, TPPP2, UHMK1, CMPK2, PRRC1, PACRG, PDIK1L, RMDN2, CLEC12A, ZNF296, MPEG1, ZEB1-AS1, JMJD1C, IL27, ZDHHC23, PCSK9, GCSAM, ASPM, HOXA-AS2,
BLACE, ADAMTSL5, H3P44, MIRLET7B, MIR125B1, MIR125B2, MIR126, MIR137, MIR144, MIR146A, MIR150, MIR15A, MIR16-1, MIR187, MIR192, MIR196A1, MIR181A1, MIR214, MIR221, MIR223, MIR29C, MIR31, MIR34B, BLID, CCDC88C,
MIR338, MIR339, H4C15, RASSF10, SNORD116@, MIR615, MIR625, MIR652, MIR374B, CD24, MIR1290, SNHG16, KLRC4-KLRK1, H3P12, LOC102724334
